Organism: Homo sapiens
Source: Human Protein Atlas

Genes (425):
ABHD17A ABR ACACA ACIN1 ACSS1 ACTR10 ADAT3 ADCK1 ADCK2 ADIPOR2 ADPRS AGPAT1 AK6 AKAP17A ALKBH6 ANAPC11 ANKRD13D ANTKMT AP2S1 ARF5 ARFRP1 ARHGAP23 ARHGDIA ARPC4-TTLL3 ARPC5L
ARSI ASB6 ATAT1 ATG16L1 ATG2A ATG4D ATOSB ATP5F1D ATP6V0C ATP6V1F AURKAIP1 B3GALT6 BAD BBLN BCAT2 BCL2L1 BLOC1S4 BOLA2 BOLA2B BORCS5 BORCS8 BRD9 BRF1 BSDC1 BUD31
C11orf98 C19orf25 C19orf53 C2CD4D C6orf136 C6orf47 C8orf76 CANX CC2D1B CCDC124 CCDC137 CCDC92 CCER2 CCNL1 CCNQ CDC42 CEMP1 CFAP410 CHCHD1 CHD1L CHMP1A CHMP2A CHMP4A CHORDC1 CIAO3
CLASRP CLPP CLPTM1 CLTA CLTB CMC1 CNPPD1 COMMD5 COMT COPA COPE CPTP CSNK2B DAXX DCUN1D5 DDA1 DDR1 DDX56 DENND11 DEXI DMAP1 DOCK5 DOCK9 DOHH DRAP1
DUSP22 DUSP23 ECH1 EEFSEC EEIG1 EFS EIF3CL EIF3K EIF4EBP3 ELOVL1 EMC6 EMC8 EMC9 EMG1 ENO1 ENSG00000258311 ENSG00000265303 ENSG00000267740 EXOSC7 FAAP20 FAM234A FAM50A FANCL FBXL15 FDFT1
FFAR1 FGF11 FLOT1 FSCN1 FTH1 GABARAP GADD45GIP1 GBA2 GBF1 GET3 GLI4 GNB1L GNB2 GNG5 GORASP1 GPANK1 GPER1 GPS2 GPX1 GTF2F2 GTF3C1 H2AX HARS1 HDAC10 HGS
HIP1R HNRNPL HPS1 HRAS HS6ST1 HSPA1A IFI27L2 IMP3 IRF3 IRS2 ISG15 ITPA JOSD2 JUND KCNMB3 KXD1 LAMTOR1 LDLRAD3 LENG1 LETM1 LOC114841035 LOC128706665 LOC728743 LSM4 LSM7
LYSET LYSMD4 MAD1L1 MAD2L2 MAP3K11 MCRIP1 MCTS1 MDP1 METTL17 METTL26 MFSD12 MIEN1 MIF MISP3 MRM1 MRPL2 MRPL23 MRPL34 MRPL36 MRPL38 MRPL4 MRPL45 MRPL51 MRPL52 MRPL55
MRPL57 MRPS12 MRPS25 MRTO4 MTFP1 MVD MZT2A NAA10 NACC1 NAGPA NAT10 NCAPH2 NDE1 NDRG1 NDST1 NDUFA3 NEDD8 NELFB NELFCD NEU1 NHP2 NME2 NMRAL1 NSMCE3 NT5C
NUDC NUDT14 NUDT22 NUTM2A NUTM2D OGFR ORAI1 OST4 OTUB1 OVCA2 OXLD1 P2RY11 PAF1 PAM16 PAQR3 PARL PAXX PDCD6 PEDS1 PES1 PEX16 PEX39 PFDN6 PFKL PGAM1
PGAM4 PGLS PHC2 PI4K2A PIGBOS1 PIGW PIP4P1 PIR PLOD3 PMM1 POLE4 POLR1H POLR2I POLR2J3 POLR2L POMZP3 POP4 PPIA PPOX PPP1R11 PPP1R3G PPP2R3B PRCC PRDM2 PRPF8
PRR5 PRXL2B PSMB3 PSMB8 PSMC4 PSME1 PSME2 PSMG3 PTOV1 PTPMT1 PTRH1 PTRHD1 PUF60 PUSL1 PYCR2 PYCR3 RAB11B RAB1B RAB24 RBM14-RBM4 RBM33 RBM42 RCC1L REX1BD RFXANK
RHOT2 RILP RINL RNASEK RNASEK-C17orf49 RNF167 RNF187 RNF7 RNPEPL1 ROMO1 RPP40 RPS10-NUDT3 RPS19BP1 RPS4Y1 RPUSD1 RPUSD2 RPUSD3 RRP1 RRP8 RUFY1 RUVBL1 SAMD1 SCAMP3 SCAMP4 SCAND1
SCRIB SDHAF2 SDR39U1 SELENOH SERF2 SF3B5 SFSWAP SGTA SH3GLB2 SLC12A9 SLC25A28 SLC27A4 SLC38A12 SLC3A2 SLC6A9 SLX1A SLX9 SMIM12 SPHK2 SPNS1 SRA1 SRD5A3 SREK1 SRSF9 SSBP1
SSBP4 SSNA1 STX4 SURF6 TADA3 TAF10 TAF11 TAF15 TBC1D2 TBC1D9B TCF20 TEDC1 TEPSIN TESK2 THAP7 TIMM13 TIMM44 TMEM134 TMEM147 TMEM200C TMEM219 TMEM256 TMEM42 TNFRSF14 TNIP2
TOMM40 TOMM5 TOMM6 TPGS1 TRAPPC1 TRAPPC2B TRAPPC2L TRAPPC4 TRAPPC5 TRAPPC6A TRIM26 TRIR TRMT112 TSEN34 TSEN54 TSLIG3C TSR3 TXNL4A TYK2 UBA1 UBL7 UQCC3 UQCC4 UQCRHL URM1
USB1 UTP14C VAC14 VCP VMA12 VPS28 WBP1 WDR45B WNT6 YDJC YIF1B YJU2 YTHDC1 ZBTB11 ZBTB17 ZC3H3 ZDHHC24 ZFYVE19 ZMIZ2 ZNF317 ZNF467 ZNF575 ZNF707 ZNRF1 ZSWIM7

Gene class: Tissue expression cluster 68: Non-specific - Basic cellular processes
